FAM217B (Homo sapiens): relations recorded in curated interaction databases

FAM217B interacts with AGBL4 (BioGRID) [PMID 36674791]; AIRIM (IntAct/BioGRID) [PMID 32296183]; ANKS1A (BioGRID) [PMID 32296183]; ANP32B (IntAct/BioGRID) [PMID 32296183]; BANP (IntAct/BioGRID) [PMID 32296183]; BLK (IntAct/BioGRID) [PMID 26186194, 28514442, 33961781]; C2CD6 (IntAct/BioGRID) [PMID 32296183]; CALR3 (IntAct/BioGRID) [PMID 26186194, 28514442, 33961781]; CCDC102B (IntAct/BioGRID) [PMID 32296183]; CD209 (IntAct/BioGRID) [PMID 26186194, 28514442, 33961781]; CDCA7L (IntAct/BioGRID) [PMID 32296183]; CILK1 (IntAct/BioGRID) [PMID 26186194, 28514442, 33961781]; COIL (BioGRID) [PMID 33961781]; DUSP6 (IntAct/BioGRID) [PMID 26186194, 28514442, 33961781]; ELAVL1 (BioGRID) [PMID 19322201]; ERCC8 (BioGRID) [PMID 34581821]; EXOC8 (IntAct/BioGRID) [PMID 32296183]; HARS2 (BioGRID) [PMID 33961781]; HMBOX1 (IntAct/BioGRID) [PMID 32296183]; L3MBTL2 (IntAct/BioGRID) [PMID 32296183]; MAD2L2 (IntAct/BioGRID) [PMID 32296183]; MYLIP (IntAct/BioGRID) [PMID 32296183]; NCK1 (IntAct/BioGRID) [PMID 26186194, 28514442]; NCK2 (IntAct/BioGRID) [PMID 26186194, 28514442, 33961781]; NEU2 (IntAct/BioGRID) [PMID 26186194, 28514442, 33961781].
FAM217B interacts with POLR2L (IntAct/BioGRID) [PMID 32296183]; RAB11B (IntAct/BioGRID) [PMID 26186194, 28514442]; RAB11FIP1 (BioGRID) [PMID 26186194]; SMARCE1 (IntAct/BioGRID) [PMID 32296183]; SNX12 (BioGRID) [PMID 33961781]; SPANXN3 (IntAct/BioGRID) [PMID 32296183]; SUOX (IntAct/BioGRID) [PMID 32296183]; TCEANC (IntAct/BioGRID) [PMID 32296183]; TLE5 (IntAct/BioGRID) [PMID 32296183]; TOMM40 (BioGRID) [PMID 33961781]; TTC19 (IntAct/BioGRID) [PMID 32296183]; ZBTB16 (IntAct/BioGRID) [PMID 32296183].